Organism: Xenopus laevis
Source: Alliance of Genome Resources disease annotations
Evidence codes: IEA electronic annotation

Associated genes (54):
- spint1.S (serine peptidase inhibitor, Kunitz type 1 S homeolog): marker via orthology, IEA based on SPINT1 (Hsa)
- met.L (MET proto-oncogene, receptor tyrosine kinase L homeolog): marker via orthology, IEA based on MET (Hsa)
- stat3.L (signal transducer and activator of transcription 3 gene 1 L homeolog): implicated via orthology, IEA based on STAT3 (Hsa)
- eif3h.L (eukaryotic translation initiation factor 3 subunit H L homeolog): implicated via orthology, IEA based on EIF3H (Hsa)
- crkl.S (v-crk avian sarcoma virus CT10 oncogene homolog-like S homeolog): marker via orthology, IEA based on CRKL (Hsa)
- bcl2l14.L (BCL2-like 14 (apoptosis facilitator) L homeolog): marker via orthology, IEA based on BCL2L14 (Hsa)
- skp2.L (S-phase kinase-associated protein 2, E3 ubiquitin protein ligase L homeolog): implicated via orthology, IEA based on SKP2 (Hsa)
- cdk13.L (cyclin-dependent kinase 13 L homeolog): implicated via orthology, IEA based on CDK13 (Hsa)
- e2f5.S (E2F transcription factor 5 S homeolog): implicated via orthology, IEA based on E2F5 (Hsa)
- sars1.S (seryl-tRNA synthetase 1 S homeolog): marker via orthology, IEA based on SARS1 (Hsa)
- mgp.L (matrix Gla protein L homeolog): marker via orthology, IEA based on MGP (Hsa)
- spint1.L (serine peptidase inhibitor, Kunitz type 1 L homeolog): marker via orthology, IEA based on SPINT1 (Hsa)
- jun.S (jun proto-oncogene S homeolog): marker via orthology, IEA based on JUN (Hsa)
- tmbim6.S (transmembrane BAX inhibitor motif containing 6 S homeolog): marker via orthology, IEA based on TMBIM6 (Hsa)
- e2f5.L (E2F transcription factor 5 L homeolog): implicated via orthology, IEA based on E2F5 (Hsa)
- tp73.L (tumor protein p73 L homeolog): marker via orthology, IEA based on TP73 (Hsa)
- pdgfd.L (platelet derived growth factor D L homeolog): marker via orthology, IEA based on PDGFD (Hsa)
- hmbs.L (hydroxymethylbilane synthase L homeolog): marker via orthology, IEA based on HMBS (Hsa)
- bax.L (BCL2-associated X protein L homeolog): marker via orthology, IEA based on BAX (Hsa)
- prkca.L (protein kinase C, alpha L homeolog): implicated via orthology, IEA based on PRKCA (Hsa)
- hdac2.S (histone deacetylase 2 S homeolog): marker via orthology, IEA based on HDAC2 (Hsa)
- cga.L (glycoprotein hormones, alpha polypeptide L homeolog): marker via orthology, IEA based on CGA (Hsa)
- hdac2.L (histone deacetylase 2 L homeolog): marker via orthology, IEA based on HDAC2 (Hsa)
- bmp2.L (bone morphogenetic protein 2 L homeolog): marker via orthology, IEA based on BMP2 (Hsa)
- angpt1.S (angiopoietin 1 S homeolog): marker via orthology, IEA based on ANGPT1 (Hsa)
- plk1.S (polo like kinase 1 S homeolog): marker via orthology, IEA based on PLK1 (Hsa)
- cga.S (glycoprotein hormones, alpha polypeptide S homeolog): marker via orthology, IEA based on CGA (Hsa)
- bcl2l14.S (BCL2-like 14 (apoptosis facilitator) S homeolog): marker via orthology, IEA based on BCL2L14 (Hsa)
- eif3h.S (eukaryotic translation initiation factor 3 subunit H S homeolog): implicated via orthology, IEA based on EIF3H (Hsa)
- ghrh.L (growth hormone releasing hormone L homeolog): marker via orthology, IEA based on GHRH (Hsa)
- inha.S (inhibin subunit alpha S homeolog): implicated via orthology, IEA based on INHA (Hsa)
- atf4.S (activating transcription factor 4 S homeolog): implicated via orthology, IEA based on ATF4 (Hsa)
- atf4.L (activating transcription factor 4 L homeolog): implicated via orthology, IEA based on ATF4 (Hsa)
- bmp2.S (bone morphogenetic protein 2 S homeolog): marker via orthology, IEA based on BMP2 (Hsa)
- bmp4.L (bone morphogenetic protein 4 L homeolog): marker via orthology, IEA based on BMP4 (Hsa)
- akt2.L (v-akt murine thymoma viral oncogene homolog 2 L homeolog): implicated via orthology, IEA based on AKT2 (Hsa)
- met.S (MET proto-oncogene, receptor tyrosine kinase S homeolog): marker via orthology, IEA based on MET (Hsa)
- pdgfd.S (platelet derived growth factor D S homeolog): marker via orthology, IEA based on PDGFD (Hsa)
- plk1.L (polo like kinase 1 L homeolog): marker via orthology, IEA based on PLK1 (Hsa)
- crkl.L (v-crk avian sarcoma virus CT10 oncogene homolog-like L homeolog): marker via orthology, IEA based on CRKL (Hsa)
- stat6.L (signal transducer and activator of transcription 6 L homeolog): implicated via orthology, IEA based on STAT6 (Hsa)
- tp73.S (tumor protein p73 S homeolog): marker via orthology, IEA based on TP73 (Hsa)
- akt2.S (v-akt murine thymoma viral oncogene homolog 2 S homeolog): implicated via orthology, IEA based on AKT2 (Hsa)
- inha.L (inhibin subunit alpha L homeolog): implicated via orthology, IEA based on INHA (Hsa)
- jun.L (jun proto-oncogene L homeolog): marker via orthology, IEA based on JUN (Hsa)
- mgp.S (matrix Gla protein S homeolog): marker via orthology, IEA based on MGP (Hsa)
- sars1.L (seryl-tRNA synthetase 1 L homeolog): marker via orthology, IEA based on SARS1 (Hsa)
- prkca.S (protein kinase C, alpha S homeolog): implicated via orthology, IEA based on PRKCA (Hsa)
- tmbim6.L (transmembrane BAX inhibitor motif containing 6 L homeolog): marker via orthology, IEA based on TMBIM6 (Hsa)
- bmp4.S (bone morphogenetic protein 4 S homeolog): marker via orthology, IEA based on BMP4 (Hsa)
- stat6.S (signal transducer and activator of transcription 6 S homeolog): implicated via orthology, IEA based on STAT6 (Hsa)
- hdac3.S (histone deacetylase 3 S homeolog): marker via orthology, IEA based on HDAC3 (Hsa)
- bax.S (BCL2-associated X protein S homeolog): marker via orthology, IEA based on BAX (Hsa)
- angpt1.L (angiopoietin 1 L homeolog): marker via orthology, IEA based on ANGPT1 (Hsa)

Further genes annotated to more specific terms (107):
- adipoq.L (adiponectin, C1Q and collagen domain containing L homeolog)
- adipoq.S (adiponectin, C1Q and collagen domain containing S homeolog)
- adipor1.L (adiponectin receptor 1 L homeolog)
- adipor1.S (adiponectin receptor 1 S homeolog)
- akr1c3.L (aldo-keto reductase family 1, member C3 L homeolog)
- akt1.L (AKT serine/threonine kinase 1 L homeolog)
- akt1.S (AKT serine/threonine kinase 1 S homeolog)
- amacr.L (alpha-methylacyl-CoA racemase L homeolog)
- apex1.L (APEX nuclease (multifunctional DNA repair enzyme) 1 L homeolog)
- apex1.S (APEX nuclease (multifunctional DNA repair enzyme) 1 S homeolog)
- ar.L (androgen receptor L homeolog)
- areg.L (Amphiregulin L homeolog)
- areg.S (Amphiregulin S homeolog)
- atm.L (ATM serine/threonine kinase L homeolog)
- aurka.L (aurora kinase A L homeolog)
- aurka.S (aurora kinase A S homeolog)
- aurkb.L (aurora kinase B L homeolog)
- aurkb.S (aurora kinase B S homeolog)
- bin1.L (bridging integrator 1 L homeolog)
- bin1.S (bridging integrator 1 S homeolog)
- braf.L (B-Raf proto-oncogene, serine/threonine kinase L homeolog)
- braf.S (B-Raf proto-oncogene, serine/threonine kinase S homeolog)
- btg2.S (BTG family member 2 S homeolog)
- carm1.L (coactivator associated arginine methyltransferase 1 L homeolog)
- carm1.S (coactivator associated arginine methyltransferase 1 S homeolog)
- ccnb1.2.L (cyclin B1 gene 2 L homeolog)
- ccnb1.2.S (cyclin B1 gene 2 S homeolog)
- ccnb1.L (cyclin B1 L homeolog)
- ccnb1.S (cyclin B1 S homeolog)
- ccne2.L (cyclin E2 L homeolog)
- ccne2.S (cyclin E2 S homeolog)
- cd9.S (CD9 protein S homeolog)
- chd1.L (chromodomain helicase DNA binding protein 1 L homeolog)
- chd1.S (chromodomain helicase DNA binding protein 1 S homeolog)
- creb3l4.L (cAMP responsive element binding protein 3-like 4 L homeolog)
- creb3l4.S (cAMP responsive element binding protein 3-like 4 S homeolog)
- cyp19a1.L (cytochrome P450 family 19 subfamily A member 1 L homeolog)
- fgf2.L (fibroblast growth factor 2 L homeolog)
- fgf2.S (fibroblast growth factor 2 S homeolog)
- fgf6.L (fibroblast growth factor 6 L homeolog)
- fgf6.S (fibroblast growth factor 6 S homeolog)
- fgf8.L (fibroblast growth factor 8 L homeolog)
- fgf8.S (fibroblast growth factor 8 S homeolog)
- flt1.L (fms-related tyrosine kinase 1 L homeolog)
- flt1.S (fms-related tyrosine kinase 1 S homeolog)
- fzd4.L (frizzled class receptor 4 L homeolog)
- fzd4.S (frizzled class receptor 4 S homeolog)
- grb2.L (growth factor receptor bound protein 2 L homeolog)
- grb2.S (growth factor receptor bound protein 2 S homeolog)
- hdac1.L (histone deacetylase 1 L homeolog)
- hdac1.S (histone deacetylase 1 S homeolog)
- igf1r.L (insulin like growth factor 1 receptor L homeolog)
- igf1r.S (insulin like growth factor 1 receptor S homeolog)
- ikbkb.L (inhibitor of kappa light polypeptide gene enhancer in B-cells, kinase beta L homeolog)
- ilk.L (integrin linked kinase L homeolog)
- ilk.S (integrin linked kinase S homeolog)
- insr.L (insulin receptor L homeolog)
- insr.S (insulin receptor S homeolog)
- kdr.L (kinase insert domain receptor L homeolog)
- kdr.S (kinase insert domain receptor S homeolog)
- lef1.L (lymphoid enhancer binding factor 1 L homeolog)
- lef1.S (lymphoid enhancer binding factor 1 S homeolog)
- map2k4.L (mitogen-activated protein kinase kinase 4 L homeolog)
- map2k4.S (mitogen-activated protein kinase kinase 4 S homeolog)
- map2k6.L (mitogen-activated protein kinase kinase 6 L homeolog)
- map2k7.L (mitogen-activated protein kinase kinase 7 L homeolog)
- map2k7.S (mitogen-activated protein kinase kinase 7 S homeolog)
- mapk1.L (mitogen-activated protein kinase 1 L homeolog)
- mapk1.S (mitogen-activated protein kinase 1 S homeolog)
- myc.L (MYC proto-oncogene, bHLH transcription factor L homeolog)
- myc.S (MYC proto-oncogene, bHLH transcription factor S homeolog)
- ncoa2.L (nuclear receptor coactivator 2 L homeolog)
- ncoa2.S (nuclear receptor coactivator 2 S homeolog)
- nfkbia.L (NFKB inhibitor alpha L homeolog)
- nfkbia.S (NFKB inhibitor alpha S homeolog)
- nuf2.L (NDC80 kinetochore complex component NUF2 L homeolog)
- nuf2.S (NDC80 kinetochore complex component NUF2 S homeolog)
- pam.L (peptidylglycine alpha-amidating monooxygenase L homeolog)
- pam.S (peptidylglycine alpha-amidating monooxygenase S homeolog)
- pdgfa.L (platelet derived growth factor subunit A L homeolog)
- pdgfa.S (platelet derived growth factor subunit A S homeolog)
- pdgfra.L (platelet derived growth factor receptor alpha L homeolog)
- pdgfra.S (platelet derived growth factor receptor alpha S homeolog)
- phb1.L (prohibitin 1 L homeolog)
- phb1.S (prohibitin 1 S homeolog)
- pik3cb.L (phosphatidylinositol-4,5-bisphosphate 3-kinase catalytic subunit beta L homeolog)
- pik3cb.S (phosphatidylinositol-4,5-bisphosphate 3-kinase catalytic subunit beta S homeolog)
- prss8.L (serine protease 8 L homeolog)
- prss8.S (serine protease 8 S homeolog)
- ptgs2.L (prostaglandin-endoperoxide synthase 2 L homeolog)
- ptgs2.S (prostaglandin-endoperoxide synthase 2S homeolog)
- raf1.L (Raf-1 proto-oncogene, serine/threonine kinase L homeolog)
- raf1.S (Raf-1 proto-oncogene, serine/threonine kinase S homeolog)
- rela.L (RELA proto-oncogene, NF-kB subunit L homeolog)
- rela.S (RELA proto-oncogene, NF-kB subunit S homeolog)
- slc30a4.L (solute carrier family 30 (zinc transporter), member 4 L homeolog)
- slc30a4.S (solute carrier family 30 (zinc transporter), member 4 S homeolog)
- smad10.L (SMAD family member 10 L homeolog)
- smad10.S (SMAD family member 10 S homeolog)
- smad4.L (SMAD family member 4 L homeolog)
- smad4.S (SMAD family member 4 S homeolog)
- st14.L (suppression of tumorigenicity 14 L homeolog)
- st14.S (suppression of tumorigenicity 14 S homeolog)
- stat1.L (signal transducer and activator of transcription 1 L homeolog)
- stat1.S (signal transducer and activator of transcription 1 S homeolog)
- tp63.L (tumor protein p63 L homeolog)
- tp63.S (tumor protein p63 S homeolog)

Disease: prostate carcinoma
A prostate cancer that has material basis in abnormally proliferating cells derives from epithelial cells.
Identifier: DOID:10286
Synonyms: carcinoma of prostate
Parent terms: is a prostate cancer; is a carcinoma
Child terms with annotated genes: castration-resistant prostate carcinoma (7); prostate adenocarcinoma (57); prostate carcinoma in situ (51)
